Organism: Homo sapiens
Source: Human Phenotype Ontology gene annotations

Genes with this phenotype in their diseases (19):
- MSH3 (mutS homolog 3): familial adenomatous polyposis 4 (OMIM:617100, 1/4)
- PDE11A (phosphodiesterase 11A): pigmented nodular adrenocortical disease, primary, 2 (OMIM:610475, 1/4); Carney complex (ORPHA:1359, frequent)
- TRPV6 (transient receptor potential cation channel subfamily V member 6): hyperparathyroidism, transient neonatal (OMIM:618188, 1/6)
- CYP17A1 (cytochrome P450 family 17 subfamily A member 1): Congenital adrenal hyperplasia due to 17-alpha-hydroxylase deficiency (ORPHA:90793, frequent)
- PTEN (phosphatase and tensin homolog): Cowden syndrome 1 (OMIM:158350)
- GNAS (GNAS complex locus): McCune-Albright syndrome (ORPHA:562, very frequent)
- POR (cytochrome p450 oxidoreductase): Antley-Bixler syndrome with genital anomalies and disordered steroidogenesis (OMIM:201750, 1/3)
- INSR (insulin receptor): Donohue syndrome (OMIM:246200, 1/1)
- OFD1 (OFD1 centriole and centriolar satellite protein): orofaciodigital syndrome I (OMIM:311200)
- PIK3R1 (phosphoinositide-3-kinase regulatory subunit 1): SHORT syndrome (OMIM:269880, 3/3)
- PRKAR1A (protein kinase cAMP-dependent type I regulatory subunit alpha): Carney complex (ORPHA:1359, frequent)
- NTHL1 (nth like DNA glycosylase 1): NTHL1-related polyposis (ORPHA:454840, occasional)
- PIK3CA (phosphatidylinositol-4,5-bisphosphate 3-kinase catalytic subunit alpha): Cowden syndrome 5 (OMIM:615108)
- TBX1 (T-box transcription factor 1): DiGeorge syndrome (OMIM:188400, 7/42)
- F7 (coagulation factor VII): Congenital factor VII deficiency (ORPHA:327, occasional)
- FSHR (follicle stimulating hormone receptor): Ovarian hyperstimulation syndrome (ORPHA:64739, frequent)
- CYP19A1 (cytochrome P450 family 19 subfamily A member 1): aromatase deficiency (OMIM:613546)
- STK11 (serine/threonine kinase 11): Peutz-Jeghers syndrome (OMIM:175200)
- LHB (luteinizing hormone subunit beta): hypogonadotropic hypogonadism 23 with or without anosmia (OMIM:228300)

Further genes annotated to more specific terms (103):
- PADI6 (peptidyl arginine deiminase 6)
- PHKB (phosphorylase kinase regulatory subunit beta)
- METTL27 (methyltransferase like 27)
- PHKA2 (phosphorylase kinase regulatory subunit alpha 2)
- TUBB8 (tubulin beta 8 class VIII)
- MMP14 (matrix metallopeptidase 14)
- STOX1 (storkhead box 1)
- CEP290 (centrosomal protein 290)
- NLRP7 (NLR family pyrin domain containing 7)
- BBIP1 (BBSome interacting protein 1)
- BBS2 (Bardet-Biedl syndrome 2)
- MKS1 (MKS transition zone complex subunit 1)
- CYB5A (cytochrome b5 type A)
- WT1 (WT1 transcription factor)
- NR0B1 (nuclear receptor subfamily 0 group B member 1)
- LMNA (lamin A/C)
- ELN (elastin)
- SETD2 (SET domain containing 2, histone lysine methyltransferase)
- AKT1 (AKT serine/threonine kinase 1)
- SCAPER (S-phase cyclin A associated protein in the ER)
- VPS37D (VPS37D subunit of ESCRT-I)
- NCF1 (neutrophil cytosolic factor 1)
- NLRP2 (NLR family pyrin domain containing 2)
- DHX37 (DEAH-box helicase 37)
- TRIM32 (tripartite motif containing 32)
- MAP3K1 (mitogen-activated protein kinase kinase kinase 1)
- ZFP36L2 (ZFP36 like 2 zinc finger CCCH-type)
- TMEM270 (transmembrane protein 270)
- DNAJC30 (DnaJ heat shock protein family (Hsp40) member C30)
- BBS9 (Bardet-Biedl syndrome 9)
- CHEK1 (checkpoint kinase 1)
- ANTXR2 (ANTXR cell adhesion molecule 2)
- GTF2I (general transcription factor IIi)
- BBS1 (Bardet-Biedl syndrome 1)
- SRY (sex determining region Y)
- RFC2 (replication factor C subunit 2)
- ESR1 (estrogen receptor 1)
- PLIN1 (perilipin 1)
- CFAP418 (cilia and flagella associated protein 418)
- KPNA7 (karyopherin subunit alpha 7)
- BBS12 (Bardet-Biedl syndrome 12)
- PLAAT3 (phospholipase A and acyltransferase 3)
- LZTFL1 (leucine zipper transcription factor like 1)
- LIPE (lipase E, hormone sensitive type)
- PPP2R3C (protein phosphatase 2 regulatory subunit B''gamma)
- MMP2 (matrix metallopeptidase 2)
- MKKS (MKKS centrosomal shuttling protein)
- CBX2 (chromobox 2)
- ALMS1 (ALMS1 centrosome and basal body associated protein)
- HNF1A (HNF1 homeobox A)
- DHH (desert hedgehog signaling molecule)
- PRLR (prolactin receptor)
- AGPAT2 (1-acylglycerol-3-phosphate O-acyltransferase 2)
- BBS5 (Bardet-Biedl syndrome 5)
- NPHP1 (nephrocystin 1)
- GTF2IRD2 (GTF2I repeat domain containing 2)
- BBS4 (Bardet-Biedl syndrome 4)
- LIMK1 (LIM domain kinase 1)
- CIDEC (cell death inducing DFFA like effector c)
- IFT27 (intraflagellar transport 27)
- ARL6 (ARF like GTPase 6)
- DMRT1 (doublesex and mab-3 related transcription factor 1)
- TBL2 (transducin beta like 2)
- PPARG (peroxisome proliferator activated receptor gamma)
- SCLT1 (sodium channel and clathrin linker 1)
- BUD23 (BUD23 rRNA methyltransferase and ribosome maturation factor)
- MT-CYB (mitochondrially encoded cytochrome b)
- STX1A (syntaxin 1A)
- GTF2IRD1 (GTF2I repeat domain containing 1)
- ATM (ATM serine/threonine kinase)
- BBS7 (Bardet-Biedl syndrome 7)
- FKBP6 (FKBP prolyl isomerase family member 6 (inactive))
- MOS (MOS proto-oncogene, serine/threonine kinase)
- TLE6 (TLE family member 6, subcortical maternal complex member)
- SOX9 (SRY-box transcription factor 9)
- IFT74 (intraflagellar transport 74)
- BBS10 (Bardet-Biedl syndrome 10)
- FOXL2 (forkhead box L2)
- PANX1 (pannexin 1)
- IFT172 (intraflagellar transport 172)
- SDCCAG8 (SHH signaling and ciliogenesis regulator SDCCAG8)
- TTC8 (tetratricopeptide repeat domain 8)
- NR5A1 (nuclear receptor subfamily 5 group A member 1)
- PATL2 (PAT1 homolog 2)
- LMNB2 (lamin B2)
- BAZ1B (bromodomain adjacent to zinc finger domain 1B)
- SOX3 (SRY-box transcription factor 3)
- FBXO43 (F-box protein 43)
- PHKG2 (phosphorylase kinase catalytic subunit gamma 2)
- BSCL2 (BSCL2 lipid droplet biogenesis associated, seipin)
- SLC37A4 (solute carrier family 37 member 4)
- CORIN (corin, serine peptidase)
- NLRP5 (NLR family pyrin domain containing 5)
- MSX1 (msh homeobox 1)
- WEE2 (WEE2 oocyte meiosis inhibiting kinase)
- FLT1 (fms related receptor tyrosine kinase 1)
- CYP11B1 (cytochrome P450 family 11 subfamily B member 1)
- EIF4H (eukaryotic translation initiation factor 4H)
- CLIP2 (CAP-Gly domain containing linker protein 2)
- CDC20 (cell division cycle 20)
- CEP19 (centrosomal protein 19)
- WDPCP (WD repeat containing planar cell polarity effector)
- AKT2 (AKT serine/threonine kinase 2)

Phenotype: Ovarian cyst
The presence of one or more cysts of the ovary.
Identifier: HP:0000138
Synonyms: Cystic abnormalities of the ovaries; Cystic ovaries; Ovarian cystic abnormality
Parent terms: is a Abnormal ovarian morphology
Child terms with annotated genes: Polycystic ovaries (109); Hemorrhagic ovarian cyst (2); Ovarian serous cystadenoma (4); Ovarian dermoid cyst (3)
